Gene list: eye photoreceptor cell differentiation
Species: Homo sapiens
Database: Harmonizome dataset GO Biological Process Annotations 2025
Description: The process in which a relatively unspecialized cell acquires the specialized features of a photoreceptor cell, as found in the eye, the primary visual organ of most organisms. (Gene Ontology, GO_0001754)
Link: http://amigo.geneontology.org/amigo/term/GO:0001754
Set type: biological process
Association: gene-biological process associations from curated gene annotations
Measurement: association by literature curation

Genes (15):
MYO7A, STAT3, DZANK1, CEP290, PPP2R3A, TULP1, TH, SDK2, VEGFA, RORB, NKD1, PROM1, DSCAM, POC5, AGTPBP1
